Set: 17210693-Table1
Species: Homo sapiens
Database: Harmonizome dataset GeneSigDB Published Gene Signatures
Study: PMID:17210693
Link: http://genesigdb.org/genesigdb/signaturedetail.jsp?signatureId=17210693-Table1
Set type: PubMedID
Association: gene-PubMedID associations by PubMedID of publication reporting gene signature
Measurement: association by data aggregation

Genes (46):
- AGPS (alkylglycerone phosphate synthase)
- ARTN (artemin)
- ASNS (asparagine synthetase (glutamine-hydrolyzing))
- AURKA (aurora kinase A)
- BCAT1 (branched chain amino acid transaminase 1)
- BPNT2 (3'(2'), 5'-bisphosphate nucleotidase 2)
- BUB1 (BUB1 mitotic checkpoint serine/threonine kinase)
- CARS1 (cysteinyl-tRNA synthetase 1)
- CCNB2 (cyclin B2)
- CDC20 (cell division cycle 20)
- CDC6 (cell division cycle 6)
- CDCA2 (cell division cycle associated 2)
- COTL1 (coactosin like F-actin binding protein 1)
- CTH (cystathionine gamma-lyase)
- DHFR (dihydrofolate reductase)
- DHRS3 (dehydrogenase/reductase 3)
- FANCI (FA complementation group I)
- HOMER2 (homer scaffold protein 2)
- IARS1 (isoleucyl-tRNA synthetase 1)
- KIF2C (kinesin family member 2C)
- KLHL5 (kelch like family member 5)
- KNSTRN (kinetochore localized astrin (SPAG5) binding protein)
- LSM4 (LSM4 homolog, U6 small nuclear RNA and mRNA degradation associated)
- MARS1 (methionyl-tRNA synthetase 1)
- NDC1 (NDC1 transmembrane nucleoporin)
- NDUFA9 (NADH:ubiquinone oxidoreductase subunit A9)
- PA2G4 (proliferation-associated 2G4)
- PSAT1 (phosphoserine aminotransferase 1)
- PSMG1 (proteasome assembly chaperone 1)
- PSPH (phosphoserine phosphatase)
- PTTG3P (pituitary tumor-transforming 3, pseudogene)
- RFC4 (replication factor C subunit 4)
- RFC5 (replication factor C subunit 5)
- RIPK2 (receptor interacting serine/threonine kinase 2)
- SACK1D (scaffolding CK1 anchoring protein D)
- SHROOM3 (shroom family member 3)
- SLC30A5 (solute carrier family 30 member 5)
- SLC7A11 (solute carrier family 7 member 11)
- SNORA20 (small nucleolar RNA, H/ACA box 20)
- SPAG5 (sperm associated antigen 5)
- SYNCRIP (synaptotagmin binding cytoplasmic RNA interacting protein)
- TARS1 (threonyl-tRNA synthetase 1)
- TNS3 (tensin 3)
- TRIP13 (thyroid hormone receptor interactor 13)
- TXNRD1 (thioredoxin reductase 1)
- USP39 (ubiquitin specific peptidase 39)
